Organism: Drosophila melanogaster
Source: Gene Ontology annotations
Aspect: molecular function
Evidence codes: IBA biological aspect of ancestor; IDA direct assay; IEA electronic annotation; IMP mutant phenotype; ISA sequence alignment; ISS sequence or structural similarity

Genes annotated directly (25):
- CheB42a (Chemosensory protein B 42a): enables, ISA PMID:18952610
- CheB93a (Chemosensory protein B 93a): enables, ISA PMID:18952610
- CheB53a (Chemosensory protein B 53a): enables, ISA PMID:18952610
- mtDNA-helicase (mitochondrial DNA helicase): enables, IDA PMID:34950192
- Cip4 (Cdc42-interacting protein 4): enables, IDA PMID:25413347
- Fis1 (Fission, mitochondrial 1): enables, IBA
- CheB38b (Chemosensory protein B 38b): enables, ISA PMID:18952610
- mat (materazzi): enables, IDA PMID:32075729
- Coq9 (Coenzyme Q9): enables, IEA; IBA
- CheB42b (Chemosensory protein B 42b): enables, ISA PMID:18952610
- CheB38c (Chemosensory protein B 38c): enables, ISA PMID:18952610
- Clic (Chloride intracellular channel): enables, IDA PMID:17985355
- CheB38a (Chemosensory protein B 38a): enables, ISA PMID:18952610
- CheB98a (Chemosensory protein A 98a): enables, ISA PMID:18952610
- usp (ultraspiracle): enables, IDA PMID:11171988
- Synd (Syndapin): enables, IDA PMID:23926047
- CheB93b (Chemosensory protein B 93b): enables, ISA PMID:18952610
- Coq8 (Coenzyme Q8): enables, ISS
- Amph (Amphiphysin): enables, IMP PMID:14645856
- CG43783 (uncharacterized protein): enables, IEA; IBA
- Nost (Nostrin): enables, IDA PMID:25413347
- unc-119 (unc-119): enables, IBA
- CheB53b (Chemosensory protein B 53b): enables, ISA PMID:18952610
- CheB42c (Chemosensory protein B 42c): enables, ISA PMID:18952610
- CheB74a (Chemosensory protein B 74a): enables, ISA PMID:18952610

Genes annotated directly: enables, IEA (14):
cert, CG1513, CG3246, CG3860, CG6565, CG9205, cv-c, Esyt2, fabp, Mtp, Orp8, Osbp, Pdzd8, Start1

Further genes annotated to more specific terms (174):
dsh, apolpp, kst, mGluR, CG15602, lap, CG8176, sau, Syt7, l(2)gd1, DopEcR, Cyp6a8, CG17544, Myd88, Klp98A, fliI, Syt4, CG18659, Nup35, RhoGAP5A, Pcyt1, EcR, Syt12, CG9547, FER,
Npc2h, RhoGAP92B, Vps36, AnxB9, baz, Nup62, Snx27, CG12964, CG13728, gce, Pi3K68D, Acbp6, Exo70, tum, Acbp4, AnxB11, Sytbeta, Sec3, CG8814, PICK1, GNBP1, Npc2g, Gprk2, CG34384, Acox57D-p,
Myo61F, neur, beta-Spec, Acbp5, Npc2f, Pkcdelta, CG4586, snz, Atg18b, lqf, Vav, CG6299, Pkc98E, Acbp3, Arfip, PKD, PsGEF, SCAP, SH3PX1, Snx3, Efa6, CG44085, CG15822, EndoB, Rtnl2,
Dgkepsilon, CG5958, Npc1b, Pcyt2, BBS5, CG3732, Abp1, Gel, Sytalpha, Nubpl, pinta, Rubicon, smo, drpr, melt, Syt14, vib, Acox57D-d, Plekhm1, CG42853, CG10737, nwk, CenB1A, rpr, Snx1,
qvr, Dgk, ACOX1, RhoGAP15B, CG31140, Npc2b, rdgB, IRSp53, Rph, Npc2d, Rtnl1, Hip1, AnxB10, Sptz, Stacl, unc-13, aPKC, Sin1, CG42638, Npc2a, ptc, Syt1, Ttd14, ksr, GramD1B,
Npc1a, Rok, Trpml, Sbf, CG11975, Snx6, CG14232, Rbpn-5, Gle1, Opa1, GNBP2, step, dia, Pkc53E, GNBP3, Atg8a, Acbp2, CG6454, Ser, Atg8b, Npc2c, NimC4, Svil, mim, Acadvl,
Atg2, Npc2e, Acbp1, Atg18a, ERR, Asap, bnk, Delta, Moe, Snx21, qua, MSBP, FAM21, Acox3, sti, lqfR, Myo31DF, Cralbp, EndoA, anox, CG30392, Graf, pbl, RhoGEF2

GO term: lipid binding
Binding to a lipid.
Identifier: GO:0008289
Parent terms: is a binding
Child terms with annotated genes: lipopolysaccharide binding (7); steroid binding (22); fatty acid binding (9); phospholipid binding (115); isoprenoid binding (5); diacylglycerol binding (21); lipid antigen binding (3); sphingolipid binding (5); glycolipid binding (3); fatty acid derivative binding (11)
